mannokinase activity
Macaca mulatta, Gene Ontology annotations

Catalysis of the reaction: ATP + D-mannose = ADP + D-mannose 6-phosphate.

Identifier: GO:0019158
Parent terms: is a hexokinase activity
Aspect: molecular function
Evidence codes: IBA biological aspect of ancestor

Genes annotated directly (3):
- GCK (glucokinase): enables, IBA
- HK1 (hexokinase 1): enables, IBA
- HK3 (hexokinase 3): enables, IBA
